# mechanosensitive monoatomic cation channel activity

Organism: Schizosaccharomyces pombe
Source: Gene Ontology annotations
Aspect: molecular function
Evidence codes: EXP inferred from experiment

Enables the transmembrane transfer of a monoatomic cation by a channel that opens in response to a mechanical stress.

Genes annotated directly (1):
- SPOM_SPBC1652.02 (APC amino acid transporter): enables, EXP PMID:19543678

Further genes annotated to more specific terms (4):
cch1, msy1, msy2, pkd2

Identifier: GO:0140135
Synonyms: mechanically-gated cation channel activity
Parent terms: is a monoatomic cation channel activity; is a mechanosensitive monoatomic ion channel activity
Child terms with annotated genes: stretch-activated, monoatomic cation-selective, calcium channel activity (4)
